Organism: Homo sapiens
Source: Harmonizome dataset GO Biological Process Annotations 2025
Set type: biological process
Association: gene-biological process associations from curated gene annotations
Measurement: association by literature curation

Genes (47):
- PLCG2 (phospholipase C gamma 2)
- CALM2 (calmodulin 2)
- RIT2 (Ras like without CAAX 2)
- FKBP1B (FKBP prolyl isomerase 1B)
- ITPR1 (inositol 1,4,5-trisphosphate receptor type 1)
- P2RX3 (purinergic receptor P2X 3)
- EDN1 (endothelin 1)
- APP (amyloid beta precursor protein)
- SLC6A4 (solute carrier family 6 member 4)
- PRKCA (protein kinase C alpha)
- GPR62 (G protein-coupled receptor 62)
- GRM5 (glutamate metabotropic receptor 5)
- NEUROD2 (neuronal differentiation 2)
- PRNP (prion protein (Kanno blood group))
- LRRK2 (leucine rich repeat kinase 2)
- CMKLR1 (chemerin chemokine-like receptor 1)
- SLC8A2 (solute carrier family 8 member A2)
- P2RX5 (purinergic receptor P2X 5)
- TRAT1 (T cell receptor associated transmembrane adaptor 1)
- PDGFRA (platelet derived growth factor receptor alpha)
- MAPT (microtubule associated protein tau)
- NMUR2 (neuromedin U receptor 2)
- P2RX4 (purinergic receptor P2X 4)
- PGAP1 (post-GPI attachment to proteins inositol deacylase 1)
- PDGFRB (platelet derived growth factor receptor beta)
- IAPP (islet amyloid polypeptide)
- SLA2 (Src like adaptor 2)
- CD22 (CD22 molecule)
- RAMP3 (receptor activity modifying protein 3)
- CCL4 (C-C motif chemokine ligand 4)
- TREM2 (triggering receptor expressed on myeloid cells 2)
- NMUR1 (neuromedin U receptor 1)
- CALCR (calcitonin receptor)
- EDN2 (endothelin 2)
- RGN (regucalcin)
- TMBIM4 (transmembrane BAX inhibitor motif containing 4)
- JPT2 (Jupiter microtubule associated homolog 2)
- LACRT (lacritin)
- CLEC7A (C-type lectin domain containing 7A)
- P2RX2 (purinergic receptor P2X 2)
- CCL3 (C-C motif chemokine ligand 3)
- PTPRJ (protein tyrosine phosphatase receptor type J)
- PTPRC (protein tyrosine phosphatase receptor type C)
- SLC24A4 (solute carrier family 24 member 4)
- CDH13 (cadherin 13)
- PLEK (pleckstrin)
- GBP1 (guanylate binding protein 1)

Gene set: regulation of calcium-mediated signaling
Any process that modulates the frequency, rate or extent of calcium-mediated signaling, the process in which a cell uses calcium ions to convert an extracellular signal into a response. (Gene Ontology, GO_0050848)
Link: http://amigo.geneontology.org/amigo/term/GO:0050848
